Organism: Homo sapiens
Source: Enrichr library Rare Diseases GeneRIF ARCHS4 Predictions
Set type: genes associated with a disease
Resource: https://www.ncbi.nlm.nih.gov/gene/about-generif

Genes (200):
HSPB8, NPY6RP, XIRP1, MYL9, CKM, NRAP, MAPKAPK2, KIF13A, LDB3, SMCO1, GYS1, HSPB2-C11orf52, CKMT2, MYBPC1, SMTNL2, MYH7, H6PD, TRIM54, TRDN, ALPK2, PGM1, LRP1, FBXO40, SLC25A4, CRAT,
PACSIN3, RYR2, MLIP, ENO3, ASB10, FHL2, HADHB, HRC, KLHL38, PDLIM3, LAMA2, SHISA4, MYOZ2, TOM1L2, KANK2, PALLD, PGAM2, MYPN, FHOD3, PEBP4, TPM2, MYL3, PPP1R12B, OBSCN, SRL,
STBD1, ADCY6, CMYA5, PLN, TNNI3, CH17-472G23.4, MYO1C, TECRL, HDLBP, ADPRHL1, SMYD1, SDF4, PROB1, CORO6, TNNC1, APOBEC2, MB, CTNNA3, RHOQ, NDST1, XIRP2, PRKACA, ANKRD2, LMOD2, PDLIM5,
MAP4, MYOZ1, DHRS7C, NMRK2, FABP3, ANKRD1, STYXL2, NEBL, PYGM, TNNI1, ASB2, SLC12A4, MYOM2, SMPX, CDC42BPB, LRRC39, CASQ1, MYZAP, DCAF6, TPCN1, NUCB1, KLHL41, ACTN2, SNTA1, TMBIM1,
KLHL31, USP13, ADSS1, MYOT, ATP2A2, SCN5A, SLC41A1, FHL1, PLPP7, WI2-1896O14.1, SYNPO2L, TSPAN9, ACO2, SAMD4A, JPH2, KIF1C, TRIM63, FXYD1, TXLNB, PPP1R3A, CASQ2, SVIL, TCAP, ESRRA, TNNT2,
SORBS1, HHATL, TCEA3, SYPL2, OPTN, SYNPO, MYO18B, COQ8A, CAST, MYOM1, SLN, ALPK3, PLEKHM2, NEK7, ANXA11, SGCG, SPEG, NEXN, MYBPC3, CSRP3, DUSP3, PTP4A3, TTN, MFN2, CLIC5,
HSPB7, LRRC2, COX6A2, HJV, SGCA, MYOM3, SMTN, SH3RF2, SETD7, PDE4DIP, FITM1, FLII, RPL3L, TACC2, C10orf71, LDHD, S100A1, ZBTB47, SLC20A2, RBM24, UNC45B, DLST, OGDH, TRIP10, LRRC14B,
MYO18A, GPD1L, DNASE1L1, HSPB3, PALM2AKAP2, ACADVL, SYNM, ANO6, PERM1, LAMC1, AC013461.1, HSPB6, CACNA1S, DES, ITGA7, ABLIM3, LMO7, NFE2L1, TNS1, FYCO1, LIMS2, LAMB2, PKP2, PPP1R3C, POPDC2

Set: Aortic valve stenosis
